GO term: tRNA-specific adenosine-34 deaminase activity
Species: Danio rerio
Database: Gene Ontology annotations
Description: Catalysis of the reaction: adenosine34 in tRNA + H2O + H+ = inosine34 in tRNA + NH4+.
Identifier: GO:0052717
Synonyms: tRNA(Ala)-A34 deaminase activity
Parent terms: is a tRNA-specific adenosine deaminase activity
Aspect: molecular function
Evidence codes: IBA biological aspect of ancestor; IEA electronic annotation; ISS sequence or structural similarity

Genes annotated directly (1):
- adat2 (adenosine deaminase tRNA specific 2): enables, IEA; ISS; IBA
